Gene set: Late Endosomal Microautophagy R-HSA-9615710
Species: Homo sapiens
Database: Enrichr library Reactome 2022
Set type: genes taking part in a curated pathway
Resource: https://reactome.org/download-data

Genes (31):
ARL13B, CETN1, CFTR, CHMP2A, CHMP2B, CHMP4B, CHMP4C, CHMP6, CHMP7, HDAC6, HSPA8, IFT88, MVB12A, MVB12B, PARK7, PCNT, PLIN2, PLIN3, RNASE1, RNF103-CHMP3, RPS27A, TSG101, UBA52, UBAP1, UBB,
UBC, VPS28, VPS37A, VPS37B, VPS37C, VPS37D
